# TG(18:4(6Z,9Z,12Z,15Z)/18:1(11Z)/22:5(7Z,10Z,13Z,16Z,19Z))

Organism: Homo sapiens
Source: Harmonizome dataset HMDB Metabolites of Enzymes
Set type: metabolite
Association: protein-metabolite associations by manual literature curation
Measurement: association by literature curation

Genes (34):
- APOA1 (apolipoprotein A1)
- APOA4 (apolipoprotein A4)
- APOA5 (apolipoprotein A5)
- APOB (apolipoprotein B)
- APOC3 (apolipoprotein C3)
- APOE (apolipoprotein E)
- CD36 (CD36 molecule (CD36 blood group))
- CEL (carboxyl ester lipase)
- CES1 (carboxylesterase 1)
- CETP (cholesteryl ester transfer protein)
- CPT1A (carnitine palmitoyltransferase 1A)
- CPT1B (carnitine palmitoyltransferase 1B)
- CPT2 (carnitine palmitoyltransferase 2)
- DGAT1 (diacylglycerol O-acyltransferase 1)
- DGAT2 (diacylglycerol O-acyltransferase 2)
- LIPA (lipase A, lysosomal acid type)
- LIPC (lipase C, hepatic type)
- LIPE (lipase E, hormone sensitive type)
- LIPF (lipase F, gastric type)
- LIPG (lipase G, endothelial type)
- LPL (lipoprotein lipase)
- MGLL (monoglyceride lipase)
- MOGAT1 (monoacylglycerol O-acyltransferase 1)
- MOGAT2 (monoacylglycerol O-acyltransferase 2)
- MOGAT3 (monoacylglycerol O-acyltransferase 3)
- MTTP (microsomal triglyceride transfer protein)
- P4HB (prolyl 4-hydroxylase subunit beta)
- PLB1 (phospholipase B1)
- PNLIP (pancreatic lipase)
- PNLIPRP1 (pancreatic lipase related protein 1)
- PNLIPRP2 (pancreatic lipase related protein 2 (gene/pseudogene))
- PNPLA3 (patatin like domain 3, 1-acylglycerol-3-phosphate O-acyltransferase)
- PNPLA4 (patatin like domain 4, phospholipase and triacylglycerol lipase)
- SLC27A1 (solute carrier family 27 member 1)

Link: http://www.hmdb.ca/metabolites/HMDB55414
